# Svopl

Organism: Mus musculus
Source: miEAA, miRTarBase mature

microRNAs (11):
- mmu-miR-298-5p
- mmu-miR-3076-3p
- mmu-miR-3470b
- mmu-miR-3475-3p
- mmu-miR-363-5p
- mmu-miR-466q
- mmu-miR-5114
- mmu-miR-5133
- mmu-miR-709
- mmu-miR-764-3p
- mmu-miR-876-5p
